Gene list: negative regulation of amino acid transport
Species: Homo sapiens
Database: Harmonizome dataset GO Biological Process Annotations
Description: Any process that stops, prevents, or reduces the frequency, rate or extent of the directed movement of amino acids into, out of or within a cell, or between cells, by means of some agent such as a transporter or pore. (Gene Ontology, GO_0051956)
Link: http://amigo.geneontology.org/amigo/term/GO:0051956
Set type: biological process
Association: gene-biological process associations from curated gene annotations
Measurement: association by literature curation

Genes (9):
TRH, LEP, TNF, HRH3, IL1RN, GRM7, ADORA1, NPY5R, HTR6
